# regulation of meiotic cell cycle

Organism: Schizosaccharomyces pombe
Source: Gene Ontology annotations
Aspect: biological process
Evidence codes: IMP mutant phenotype; ISO sequence orthology; NAS non-traceable author statement

Any process that modulates the rate or extent of progression through the meiotic cell cycle.

Genes annotated directly (5):
- rem1 (meiosis specific cyclin Rem1): involved in, NAS
- csk1 (cyclin-dependent kinase-activating kinase Csk1): involved in, ISO PMID:12084729
- sty1 (mitogen-activated protein kinase Sty1): involved in, IMP PMID:9819443
- res2 (MBF transcription factor complex subunit Res2): involved in, IMP PMID:7926774
- pom2 (DYRK family protein kinase Pom2): involved in, IMP PMID:22174761

Further genes annotated to more specific terms (42):
ark1, atf1, bub1, byr1, cdc13, cdc2, cdc25, cds1, cgs2, chk1, cig2, csi1, dma1, fkh2, gtr1, gtr2, mad2, mat1-Mi, mei2, mei3, mei4, mek1, mes1, mfr1, mik1,
mph1, nuc2, pat1, pit1, pka1, puc1, rad1, rad24, rad3, sos7, spc7, ssp1, ssp2, tel1, tor2, wee1, zfs1

Identifier: GO:0051445
Synonyms: meiotic cell cycle modulation; meiotic cell cycle regulation; modulation of meiotic cell cycle progression; regulation of meiotic cell cycle progression; regulation of progression through meiotic cell cycle
Parent terms: is a regulation of cell cycle; is a regulation of reproductive process
Regulates: regulates meiotic cell cycle
Child terms with annotated genes: regulation of sexual sporulation (2); regulation of meiotic nuclear division (9); positive regulation of meiotic cell cycle (13); negative regulation of meiotic cell cycle (16); regulation of cell cycle switching, mitotic to meiotic cell cycle (17); regulation of initiation of premeiotic DNA replication (4)
